Organism: Gallus gallus
Source: miEAA, miRBase Seed family mature

microRNAs (1):
gga-miR-1730-5p

microRNA set: AGCUAAC
